Organism: Homo sapiens
Source: Harmonizome dataset DrugBank Drug Targets
Set type: drug
Association: protein-drug associations by manual literature curation
Measurement: association by literature curation

Genes (13):
ACYP2, CA2, CASK, CTBP1, CYTH2, FGF1, GGACT, GPHN, HMOX1, NOS1, PVALB, RNASE1, SLC16A3

Set: Formic Acid
Link: http://www.drugbank.ca/drugs/DB01942
